# NAD+-protein-arginine ADP-ribosyltransferase activity

Organism: Sus scrofa
Source: Gene Ontology annotations
Aspect: molecular function
Evidence codes: IEA electronic annotation

Catalysis of the reaction: L-arginyl-[protein] + NAD+ = H+ + (ADP-D-ribosyl)-L-arginyl-[protein] + nicotinamide.

Genes annotated directly: enables, IEA (5):
ARF4 ART1 ART3 ART4 ART5

Identifier: GO:0106274
Synonyms: NAD(+):L-arginine ADP-D-ribosyltransferase activity; NAD(P)(+)--arginine ADP-ribosyltransferase activity; NAD(P)+:L-arginine ADP-D-ribosyltransferase activity; peptidyl-arginine ADP-ribosylation activity; protein-arginine ADP-ribosyltransferase activity
Parent terms: is a NAD+-protein mono-ADP-ribosyltransferase activity
